factora
Homo sapiens, Harmonizome dataset GeneRIF Biological Term Annotations

Set type: biological term
Association: gene-biological term associations from literature-supported statements describing functions of genes
Measurement: association by literature curation

Genes (31):
GSK3B, NOS3, SBDS, BMP7, PGF, SP1, CD24, TXN, IL1B, DDX39B, SP3, MMP3, FLT1, VEGFC, TGFB1, HIF1A, CDH5, IL6, SERPINB5, TXNIP, MIR200B, VEGFA, MYC, GLI1, ELAVL1,
ERN1, ARRB1, PDGFA, TNF, TNFRSF11B, MMP12
